NFYA human tf ARCHS4 coexpression
Homo sapiens, Enrichr library ARCHS4 TFs Coexp

Set type: genes whose expression correlates most with the named gene across public RNA-seq samples
Resource: http://amp.pharm.mssm.edu/archs4

Genes (299):
ABCF2, AC004987.9, AC008694.2, AC010900.2, AC013439.4, AC068533.7, AC130709.1, ACIN1, ACOT1, ACSBG2, ACTL7A, ACTL7B, ACTRT2, ADAM6, AHCTF1, AKAP1, AKAP3, AKAP4, ALMS1, ANKMY1, ANKRD30BP3, ANP32B, BEND3P1, BPIFA3, C10orf62,
C16orf78, C16orf82, C1QBPP2, C20orf141, C20orf173, C21orf140, C2orf78, C3orf22, CABS1, CALR3, CAPZA3, CBY2, CCDC185, CCDC188, CCDC196, CCDC54, CCDC63, CDK6, CENPVL1, CERKL, CFAP144P1, CIMAP1D, CPAP, CRISP2, CST13P,
CTA-246H3.8, CTAGE1, CTD-2008P7.6, CTD-2021A8.2, CTD-2021A8.3, CTD-2200P10.1, DCAF1, DHX8, DNAJB7, DNAJB8, DNAJC4, DRICH1, DUSP21, ELOA2, ELOA3BP, EVX2, FAM153A, FAM187B, FAM201B, FAM8A1, FANCI, FBXL14, FBXO39, FNDC8, FSCB,
FTSJ1, GARIN1B, GARIN3, GARIN4, GARIN5B, GARIN6, GIGYF2, GOLGA2P9, GOLGA6B, GOLGA6C, GOLGA6D, GOLGA6L10, GOLGA6L2, GOLGA8F, GOLGA8G, GOLGA8T, GTF2A1, GTF2IP12, GTF2IP20, GTF2IP5, GTSF1L, H1-7, H1-9P, HARS2, HHEX,
HMGB4, HNRNPA2B1, HOMER2P1, HOMER2P2, HSFY1P1, HSFY2, IQCF4P, IWS1, KDM3B, KIF2B, KRT73, KRT9, LELP1, LOXHD1, LRRC26, LRRC37A3, LRRC37A6P, LRRC37B, LRRC74A, LRTM3, MARF1, MED26, MEI4, MIPEPP3, MROH5,
MS4A14, MTM1, MTND3P22, NAA50, NEIL3, NFATC2, NOL10, NOL7, NPM1P45, NSUN4, NT5DC4, NUDT8, NUFIP1, ODF1, ODF2, OR11K1P, OR2H1, OR7E101P, PCSK4, PGK2, PIGA, PIGW, PLEKHA3P1, PPA1, PPP1R2C,
PRM1, PRM2, PRNT, PRR30, PRSS37, PRSS58, PSMC2, RAD21L1, RAD51B, RGS22, RNASE11, RNF133, RNF148, RNF151, ROPN1, RP11-104H15.12, RP11-114H24.2, RP11-1166P10.6, RP11-1379J22.7, RP11-141O19.1, RP11-160C18.2, RP11-19N8.2, RP11-236F9.2, RP11-244K5.6, RP11-249L12.1,
RP11-24M17.5, RP11-266L9.3, RP11-271K11.5, RP11-281O15.7, RP11-294C11.11, RP11-360D2.1, RP11-381E24.4, RP11-384K6.6, RP11-402G3.5, RP11-403F21.4, RP11-404K5.2, RP11-454P7.3, RP11-457D20.2, RP11-483E23.2, RP11-486O13.5, RP11-508N22.9, RP11-526D8.7, RP11-527L4.9, RP11-535M15.2, RP11-566K19.5, RP11-578F21.4, RP11-586K12.13, RP11-613H2.1, RP11-613M5.1, RP11-632K20.6,
RP11-727F15.14, RP11-778J16.2, RP11-798K23.3, RP11-848G14.5, RP11-91K8.4, RP11-98J23.1, RP13-254B10.1, RP4-800M22.1, RP5-860F19.8, RPGR, RPL12P32, RPS20P2, SEPTIN4, SETD5, SF1, SIPA1, SLFNL1, SMCP, SNAPC2, SOX30, SP3, SPACA4, SPANXN1, SPANXN2, SPANXN5,
SPATA3, SPATA31A1, SPATA31A3, SPATA31C1, SPATA31C2, SPATA31D1, SPATA31D3, SPATA31D4, SPATA31D5P, SPATA31E1, SPATA31F1, SPATA31F2P, SPATA31H1, SPATC1, SPEM1, SPEM2, SPMIP4, SPPL2C, SPZ1, SRRM5, SRSF1, SRSF9P1, STPG3, SUMO1P1, TBATA,
TBC1D28, TBC1D3B, TBC1D3F, TBC1D3G, TBC1D3P1, TCP11, TDGP1, TEX44, TEX55, TEX56P, TKFC, TMCO5B, TMEM185B, TMEM31, TNFSF12-TNFSF13, TNP1, TNP2, TOP3B, TPD52L3, TPPP2, TPT1, TRBV28, TRIM17, TRIM42, TRMT5,
TSKS, TSSK1B, TSSK2, TSSK3, TSSK6, TTLL8, TXNDC2, U51561.1, UBE2U, UBL4B, UBQLN3, UBQLNL, USH1G, USP1, UTP15, VN1R32P, WASHC5, WDR45BP1, YBX1P4, ZDHHC19, ZEB2P1, ZFC3H1, ZKSCAN7, ZNF670
